Gene set: egg laying defective WBPhenotype:0000006
Species: Caenorhabditis elegans
Database: WormEnrichr library Phenotypes WormBase 2018
Set type: genes associated with a phenotype

Genes (219):
egl-21 egl-45 bltp-3B ubc-7 swsn-1 unc-40 let-767 eat-20 unc-29 lin-33 T14B4.19 lin-7 daf-4 lsy-12 sqv-6 dhs-16 K08A8.17 unc-52 mig-1 K08A8.12 apl-1 lin-25 unc-105 sur-2 sel-12
rga-6 egl-49 kcnl-1 vps-35 unc-27 eff-1 unc-15 dyn-1 tmed-10 aph-1 hlh-29 sek-1 din-1 egl-38 egl-20 egl-43 F59G1.12 lin-31 Y41E3.8 lin-42 cha-1 dhs-5 egl-4 srf-9 ham-3
egl-15 unc-63 gtl-2 cki-2 ham-1 npr-14 bed-3 egl-23 tni-1 unc-11 F59G1.4 sptl-1 exp-3 unc-45 unc-31 rpoa-12 lin-24 lsy-24 let-4 brc-2 aff-1 T27F6.6 unc-46 unc-38 fem-3
unc-51 dss-1 nhr-67 pvl-4 unc-59 let-23 egl-46 emc-5 mom-1 egl-9 sup-9 cyp-29A2 cog-1 aex-6 rrf-3 abts-1 K08A8.11 syd-2 egl-26 sem-2 rpb-12 gex-3 rpm-1 R05D3.8 egl-1
pvl-6 rfp-1 srf-4 egl-3 bar-1 C08C3.7 egl-13 unc-73 fcho-1 hid-1 egl-12 daf-1 dpy-2 mig-12 unc-53 osm-11 hlh-8 acs-1 daf-7 egl-10 lin-12 sur-6 sbp-1 sel-10 mig-2
arx-2 lag-1 dpy-21 unc-93 K08A8.19 sax-3 acox-1.1 egl-27 egl-42 tni-3 xol-1 pen-2 apa-2 sem-4 swsn-4 unc-85 unc-89 daf-10 egl-50 sdf-9 egl-19 dpy-10 mig-14 bir-1 dcr-1
kcc-2 egl-44 fcd-2 exp-2 gsa-1 lit-1 lin-2 lin-4 coh-1 nsy-1 pals-11 lin-11 K08A8.7 rpac-19 F59G1.13 pop-1 mig-10 egl-5 unc-95 lin-15B unc-71 rbbp-5 flp-1 goa-1 tra-2
egl-18 lin-29 egl-17 egl-47 F59G1.10 lpin-1 egl-34 hlh-3 unc-14 Y82E9BR.10 hpo-26 paqr-2 unc-103 pcm-1 lin-1 pvl-5 mkk-4 hlh-28 unc-54 elo-3 wve-1 ced-9 nhr-85 rab-3 spl-1
ceh-20 unc-6 crb-1 sel-9 sex-1 lin-15A sdn-1 unc-120 egl-30 shc-1 unc-86 ham-2 srf-8 mcp-1 daf-8 unc-101 let-60 egl-6 spon-1
